heparan sulfate proteoglycan catabolic process
Danio rerio, Gene Ontology annotations

The chemical reactions and pathways resulting in the breakdown of heparan sulfate proteoglycans, which consist of a core protein linked to a heparan sulfate glycosaminoglycan. The heparan sulfate chain is composed of the repeating disaccharide unit beta-(1,4)-N-acetyl-D-glucosamine-alpha-(1,4)-hexuronic acid, the former being either sulfated or deacetylated on its amino group as well as sulfated on one of its hydroxyl groups, and the latter being a mixture of sulfated and nonsulfated D-glucuronic and L-iduronic acids.

Identifier: GO:0030200
Synonyms: heparan sulfate proteoglycan breakdown; heparan sulfate proteoglycan catabolism; heparan sulfate proteoglycan degradation; heparan sulphate proteoglycan catabolic process; heparan sulphate proteoglycan catabolism
Parent terms: is a proteoglycan catabolic process; is a heparan sulfate proteoglycan metabolic process
Aspect: biological process
Evidence codes: IBA biological aspect of ancestor; IMP mutant phenotype

Genes annotated directly (4):
- gnsb (glucosamine (N-acetyl)-6-sulfatase (Sanfilippo disease IIID), b): involved in, IBA
- gusb (glucuronidase, beta): involved in, IBA
- sgsh (N-sulfoglucosamine sulfohydrolase (sulfamidase)): involved in, IMP PMID:34073041; IBA
- sulf2a (sulfatase 2a): involved in, IBA
